Organism: Homo sapiens
Source: Harmonizome dataset HMDB Metabolites of Enzymes
Set type: metabolite
Association: protein-metabolite associations by manual literature curation
Measurement: association by literature curation

Genes (34):
- MOGAT1 (monoacylglycerol O-acyltransferase 1)
- CEL (carboxyl ester lipase)
- MTTP (microsomal triglyceride transfer protein)
- CES1 (carboxylesterase 1)
- PLB1 (phospholipase B1)
- DGAT1 (diacylglycerol O-acyltransferase 1)
- LIPC (lipase C, hepatic type)
- APOE (apolipoprotein E)
- APOA1 (apolipoprotein A1)
- CPT1A (carnitine palmitoyltransferase 1A)
- LIPG (lipase G, endothelial type)
- PNLIPRP1 (pancreatic lipase related protein 1)
- APOB (apolipoprotein B)
- LIPE (lipase E, hormone sensitive type)
- PNLIPRP2 (pancreatic lipase related protein 2 (gene/pseudogene))
- MOGAT2 (monoacylglycerol O-acyltransferase 2)
- LIPF (lipase F, gastric type)
- APOC3 (apolipoprotein C3)
- DGAT2 (diacylglycerol O-acyltransferase 2)
- MGLL (monoglyceride lipase)
- PNLIP (pancreatic lipase)
- CPT1B (carnitine palmitoyltransferase 1B)
- PNPLA4 (patatin like domain 4, phospholipase and triacylglycerol lipase)
- CPT2 (carnitine palmitoyltransferase 2)
- APOA5 (apolipoprotein A5)
- CD36 (CD36 molecule (CD36 blood group))
- CETP (cholesteryl ester transfer protein)
- LPL (lipoprotein lipase)
- LIPA (lipase A, lysosomal acid type)
- SLC27A1 (solute carrier family 27 member 1)
- PNPLA3 (patatin like domain 3, 1-acylglycerol-3-phosphate O-acyltransferase)
- P4HB (prolyl 4-hydroxylase subunit beta)
- MOGAT3 (monoacylglycerol O-acyltransferase 3)
- APOA4 (apolipoprotein A4)

Gene set: TG(20:3n6/18:1(11Z)/22:5(4Z,7Z,10Z,13Z,16Z))
Link: http://www.hmdb.ca/metabolites/HMDB53765
